# MP_ABNORMAL_FOREBRAIN_DEVELOPMENT

Organism: Mus musculus
Source: MSigDB 2026.2.Mm, Mammalian Phenotype Ontology

anomaly in the formation or patterning of the anterior of the three primary divisions of the developing chordate brain or the corresponding part of the adult brain (in vertebrates, includes especially the cerebral hemispheres, the thalamus, and the hypothalamus and especially in higher vertebrates is the main control center for sensory and associative information processing, visceral functions, and voluntary motor functions)

Members (229):
Pigq, Fzd9, Egr1, Ascl1, Trp73, Tiprl, Tfg, Det1, Mcph1, Fhod3, Tctn1, Pcsk6, Gxylt1, Tubb2b, Sufu, Reln, Ankmy2, Ptpn6, Hand1, Mks1, Atp1b3, Lef1, Opa1, Vax1, Dlg3,
Neurog2, Glmn, Cab39, Tbx20, Map1b, Actr5, Adgra2, Alg10, Kif20b, Manf, Tmem94, Mbd1, Tdg, Smarca1, Hacd2, Thoc2, Synpo, Pdhb, Pcnp, Scrib, Pign, Kat2a, Emg1, Lhx5, Ambra1,
Pcgf1, Numb, Fgfrl1, Wdr62, Braf, Bcor, Dlc1, Ptch1, Elp1, Ift88, Marcks, Nr6a1, Nr4a3, Cep63, Ndufb5, Col2a1, Ctbp2, Vegfa, Dmrta2, Lrp6, Sec23a, Kat6b, Creld1, Pibf1, Ndst1,
Rad9b, Pard3, Lemd2, Gli3, Mycn, Hnrnpa3, Chchd1, Neurod1, Adgrg1, Trp53bp2, Cdk5rap2, Mlst8, Mdk, Id4, Fbxo45, Rad9a, Dync1h1, Mdh2, Six3, Csnk2a1, Faf2, Fezf2, Camsap1, Apaf1, Il6st,
Npm1, Hsd17b7, Zic5, Pax6, Celsr3, Xrcc2, Bloc1s2, Lhx2, Ift43, Kdm6a, Otx1, Tlr3, Ctnnbip1, Hspa5, Pomgnt1, Hhat, Vps29, Tuba1a, Ppp1r35, Pafah1b1, Lipt2, Slc30a9, Vangl2, Rybp, Smad2,
Mecom, Arhgap35, Psen1, Elp2, Nfib, Ranbp1, Med1, Nfix, Cdk5r1, Sass6, Gnb1, Zfp521, Lmx1a, Sema3f, Ptbp2, Casp9, Chd7, Enpp2, Slc39a4, Sptan1, Lamc1, Zbtb20, Grhl2, Pgap1, Prdm15,
Uqcc3, Rere, Top2b, Slc35b4, Ndel1, Zmym2, Hhex, Zbtb18, Cdk5, Ago2, Gm42742, Otx2, Ssbp3, Lrp2, Prx, Nog, Fgf8, Sox11, Got2, Tcf20, Foxc1, Tmem67, Gsx2, F3, Pcdh19,
Gnb1l, Kit, H13, Nosip, Tgif1, Coq6, Pax3, Ovol2, Itga6, Fkrp, Eml1, Ctnnb1, Bmp4, Cep135, Adam10, Ttl, Thoc6, Chn2, Ctu1, Arhgap11a, Arx, Aph1a, Nsmce2, Hibch, Ints15,
Foxg1, Hesx1, Tet1, Mtor, Junb, Ccdc39, Mapk8ip3, Usp22, Napa, Dab1, Slc40a1, Emsy, Pcnt, Gbx2, Dennd1a, Tcof1, Rest, Ndufaf8, Wdfy3, Katnb1, Lhx8, Ift52, Lep, Ipo9, Emx2,
Nr2e1, Zic2, Chmp1a, Lmnb2

Exact source: MP:0003232
